Organism: Gallus gallus
Source: Gene Ontology annotations
Aspect: biological process
Evidence codes: IBA biological aspect of ancestor; IEA electronic annotation

Genes annotated directly (4):
- DSG2 (desmoglein 2): involved in, IEA
- DSP (desmoplakin): involved in, IEA
- PKP2 (plakophilin 2): involved in, IBA
- PKP3 (plakophilin 3): involved in, IEA

Further genes annotated to more specific terms (4):
JUP, PRKCA, CDH1, PKP1

GO term: desmosome organization
A process that is carried out at the cellular level which results in the assembly, arrangement of constituent parts, or disassembly of a desmosome. A desmosome is a patch-like intercellular junction found in vertebrate tissues, consisting of parallel zones of two cell membranes, separated by an space of 25-35 nm, and having dense fibrillar plaques in the subjacent cytoplasm.
Identifier: GO:0002934
Parent terms: is a cell-cell junction organization
Child terms with annotated genes: desmosome assembly (7); desmosome maintenance (2)
